Sry (sex determining region of Chr Y)
Mus musculus, TFLink, small-scale evidence

Targets (2):
- Sox9 (SRY (sex determining region Y)-box 9): inferred by curator [TRRUST]; PMID 22294746, 15056615, 18454134, 29087512, 19933217
- Wt1 (WT1 transcription factor): inferred by curator [TRRUST]; PMID 18244926, 29087512, 16571910
